BL4557 (ATXN10)
Homo sapiens, Harmonizome dataset NURSA Protein Complexes

Set type: protein complex
Association: protein-protein complex associations by identification of protein in complex recovered using IP-MS
Measurement: protein complex by immuno-precipitation followed by mass spectrometry

Genes (103):
ABCE1, ACTB, AHNAK, ATXN10, CAPZB, CCT3, CDC5L, CSE1L, DBT, DCD, DDX39A, DDX5, DLAT, DLST, DSP, EIF4A1, EIF4A3, ERH, EXOSC10, EXOSC3, EXOSC9, FEN1, FLNA, GALNT5, GAPDH,
GCN1, GTF2I, H2AZ2, H4C1, HDAC1, HNRNPK, HNRNPU, HSP90AA1, HSP90AB1, HSPA1A, HSPA1L, HSPA5, HSPA6, HSPA8, HSPB1, LMNA, MAD1L1, MATR3, MBNL1, MKI67, MTA3, MTHFR, MYH9, MYL12B, MYL6,
NAT10, NDRG1, NPM1, NUCLEOLIN, NUDC, NUMA1, PBRM1, PCBP1, PCBP2, PCMT1, PDHX, PHGDH, POLDIP3, POLR1E, PRDX1, PRPF19, PTBP1, RAB37, RARS1, RBBP4, RFC2, RFC4, RFC5, RPL11, RPL13,
RPL27, RPL7, RPL8, RPLP2, RPS13, RPS14, RPS18, RPS2, RPS25, RPS3, RPS4Y1, RPS8, RUVBL1, RUVBL2, TICRR, TMPO, TOP2A, TOP2B, TRIM21, TRIP13, TUBA1C, TUBB, TUBB4B, TXN, UBC,
UBQLN1, VIM, XRCC6
